Disease: Ataxia
Species: Homo sapiens
Database: DisGeNET, all sources
UMLS: C0004134
Class: Sign or Symptom

Score 0.3 or more (25):
- CACNA2D2 (calcium voltage-gated channel auxiliary subunit alpha2delta 2)
- CACNA1A (calcium voltage-gated channel subunit alpha1 A)
- NPC1 (NPC intracellular cholesterol transporter 1)
- SCN8A (sodium voltage-gated channel alpha subunit 8)
- ABCB7 (ATP binding cassette subfamily B member 7)
- SLC2A1 (solute carrier family 2 member 1)
- CP (ceruloplasmin)
- GABRA1 (gamma-aminobutyric acid type A receptor subunit alpha1)
- TUBB4A (tubulin beta 4A class IVa)
- PIBF1 (progesterone immunomodulatory binding factor 1)
- UROC1 (urocanate hydratase 1)
- HCN1 (hyperpolarization activated cyclic nucleotide gated potassium channel 1)
- CACNB4 (calcium voltage-gated channel auxiliary subunit beta 4)
- SOX2 (SRY-box transcription factor 2)
- PUM1 (pumilio RNA binding family member 1)
- ARCN1 (archain 1 coat protein complex I subunit delta)
- ATP7A (ATPase copper transporting alpha)
- AP2M1 (adaptor related protein complex 2 subunit mu 1)
- EGR3 (early growth response 3)
- GABRA4 (gamma-aminobutyric acid type A receptor subunit alpha4)
- HK1 (hexokinase 1)
- RARS1 (arginyl-tRNA synthetase 1)
- PITRM1 (pitrilysin metallopeptidase 1)
- YME1L1 (YME1 like 1 ATPase)
- ADPRS (ADP-ribosylserine hydrolase)

Score 0.1 to 0.3 (606):
ATM, ATXN3, POLG, PRNP, SETX, APTX, TWNK, ITPR1, TTPA, ATP1A3, TBP, MT-ATP6, SPTBN2, CA8, KCNA1, SPG7, PNPLA6, PNKP, COQ8A, SIL1, COX8A, CSTB, KCNA2, COX20, MECP2,
OPA1, PEX10, PMM2, SCN1A, GOSR2, AARS2, DNAJC19, C9orf72, ATP2B3, DLD, ATN1, KCNJ10, PSEN1, SLC1A3, NKX2-1, TTR, PLEKHG4, CNTNAP2, TDP1, SAMD9L, AARS1, ANK1, APOB, TPP1, CLN5,
DAB1, ERCC4, GALT, GFAP, GJB1, GLB1, GSN, LMNB1, MT-CO2, MT-ND4, MT-TE, MVK, PIK3CA, PRF1, STXBP1, VAMP1, TRPC3, UBE3A, PLA2G6, AIFM1, ITM2B, RUBCN, DNM1L, TSFM, CHP1,
ARSG, ATP13A2, PIK3R5, TINF2, TDP2, WWOX, ATP8A2, DARS2, VPS13D, POLR3B, SNX14, SLC52A2, OPA3, SPG11, PRRT2, EBF3, ACADM, ACAT1, ACO2, AKT1, APC, APP, FAS, ARL3, ARSA,
ASL, ASS1, ATP1A2, ATP6V1A, KIF1A, AUH, BBS1, BCKDHA, BCKDHB, BCS1L, BTD, C4A, CACNA1B, CDC42, CHAT, CHD2, LYST, ERCC8, CLTC, CCR1, COL13A1, COX6B1, COX10, COX15, CPS1,
CSF1R, CTNNA2, CTSD, CYP27A1, DBT, DCC, DCX, DDB2, DGUOK, DHFR, DKC1, DLAT, SARDH, DNM1, DNASE1L3, DNMT1, DUSP6, DYRK1A, EDNRB, EEF1A2, EPB42, CLN8, EPRS1, ERCC2, ERCC3,
ERCC5, ERCC6, BPTF, FGF8, FGF12, FGFR1, FOXI1, FMR1, FXN, FSHR, FTL, NR5A1, GABRB1, GABRB2, GABRB3, GABRD, GABRG2, GAMT, GBA1, GBE1, GCK, GJA1, GCLC, GLRA1, GLRB,
GPI, GRN, GRIN2B, GRIN2D, GSS, HARS1, HEXB, HIC1, HLA-B, HLA-DQA1, HLA-DQB1, HLCS, HMGCL, HNRNPH2, IL10, IL12A, INS, PDX1, ANOS1, KCNB1, KCNJ11, KIT, LETM1, LY6E, MEFV,
MPV17, MT-ATP8, MT-CO1, MT-CO3, MT-CYB, MT-ND1, MT-ND2, MT-ND3, MT-ND4L, MT-ND5, MT-ND6, MTTP, NR4A2, MT-TF, MT-TH, MT-TI, MT-TK, MT-TL1, MT-TN, MT-TP, MT-TQ, MT-TS1, MT-TS2, MT-TW, MYD88,
MYO5A, MYO7A, MYO9A, NDUFA1, NDUFA6, NDUFB3, NDUFB8, NDUFB9, NDUFB10, NDUFS1, NDUFS2, NDUFS3, NDUFV1, NDUFS4, NDUFS6, NDUFS8, NDUFV2, NEU1, NF2, NONO, PNP, NPHP1, NTRK2, OGDH, OTC,
PAFAH1B1, PARN, PAX6, PCNA, PDE6D, PDGFB, SLC26A4, PEX1, PEX6, PEX7, PEX12, PEX13, PEX14, PGK1, PGM3, PHYH, PLP1, PPP3CA, PPT1, PRPS1, HTRA1, PSEN2, PTEN, PTS, PEX19,
PEX2, PEX5, RORA, SARS1, ATXN1, ATXN2, ATXN8OS, SCN1B, SCN2A, SCN3A, SCN9A, SCO1, SDHA, SDHB, SDHC, SDHD, SLC1A2, SLC4A1, SLC6A1, SLC6A8, SLC12A3, SLC16A2, SLC18A3, SLC25A1, SNAI2,
SMARCB1, SMPD1, SNAP25, SORL1, SOX10, SPAST, SPR, SPTA1, SPTB, STAT3, STAT4, SUOX, ABCC8, SURF1, SYT1, TACR3, TAT, TBCD, TBCE, TCF20, TCN2, TERC, TERT, TGFB1, TK2,
TLR4, USH2A, CLRN1, VHL, VLDLR, VRK1, WFS1, NSD2, NELFA, XPA, XPC, YWHAE, YWHAG, ZNF142, TUBA1A, ALDH5A1, EPM2A, NUP214, PDHX, AAAS, AP3B2, KLRC4, OFD1, PEX3, ELP1,
DCHS1, CTSF, PEX11B, SUCLG1, SUCLA2, DPM1, HESX1, FGF17, SYNGAP1, SYNJ1, ST3GAL5, SGPL1, NOL3, CTDP1, SLC6A5, BMP15, SNAP29, HS6ST1, PEX16, PIGL, MPDU1, POLR1C, ZNF592, IQCB1, CEP104,
IFT140, FRMPD4, KIAA0586, KIAA0753, TELO2, AP5Z1, SCO2, USH1C, RAD50, LRPPRC, GPHN, ABCA7, MICU1, SEMA3A, TOMM40, SLC30A9, SEC23B, CIB2, SLC35A1, NPC2, SDCCAG8, POLR3A, TREX1, CNKSR2, FASTKD2,
CEP164, TRAK1, DHX30, RPIA, MAST1, ZNF423, KIF1B, SPART, MAPK8IP3, PMPCA, MLC1, VPS13A, KATNIP, DMXL2, RPGRIP1L, SZT2, SYNE1, MED13L, ABCA5, ETHE1, ZFYVE26, SPIDR, FLRT3, COG4, WHRN,
NDUFAF3, PARS2, NECAP1, NSMF, ABHD12, TCTN3, IFT54, PTPN22, SACS, SLC17A5, BSCL2, CYFIP2, TPK1, NPHP3, B9D1, UQCRQ, INVS, COQ2, PGAP2, FLVCR1, NDUFAF4, PSMC3IP, GMPPB, GMPPA, ALG6,
RRM2B, TPRKB, SEPSECS, ABHD5, MECR, NDUFAF1, TACO1, GLRX5, TMEM216, TIMMDC1, ACTL6B, TMEM138, PIGT, OTUD6B, PTRH2, SUFU, RTEL1, ERAP1, INPP5K, ADA2, RIPK4, NANS, TREM2, RNF216, NDUFB11,
IL17RD, AHI1, PIGG, MKS1, TMEM70, CLN6, ATAD3A, FOXRED1, SLC39A4, CHD7, PIGV, PEX26, FRMD4A, WDR11, NAXD, MBD5, LMBRD1, TMEM126B, INPP5E, MRPS22, PRDM8, NUP107, GJC2, MCOLN1, PCDH19,
HACE1, CC2D2A, WDR19, SLC5A7, PROK2, TRAPPC11, CDH23, ARV1, SLC13A3, ACD, TMEM237, PCDH15, CPLANE1, NDUFAF5, CCDC28B, TMEM231, TCTN1, FAT4, ROGDI, SRD5A3, CSPP1, TCTN2, UBA5, DHDDS, PDZD7,
STN1, PANK2, CTC1, CEP290, ARMC9, NUBPL, DNAJC5, SLC19A3, COL18A1, SPRY4, C19orf12, ADGRV1, CEP78, TMEM107, COA8, COG8, NKX6-2, KISS1R, PIGO, ATAD1, WDR73, COX14, PIGY, LYRM7, TMEM67,
MTRFR, ATPAF2, RFT1, NDUFAF2, PGAP3, PIGS, CEP41, STX1B, SLC46A1, SLC52A3, NUS1, TRAPPC6B, USH1G, WDR81, MICOS13, NDUFA11, SYT2, NAXE, PROKR2, TANGO2, NDUFAF6, BEAN1, IL23R, CEP120, NAGS,
RNF168, ARL13B, TUBB, HYLS1, HEPACAM, RNASEH1, MFSD8, NPHP4, PIGW, SLC13A5, SLC25A42, CCDC141, SUMF1, FAM149B1, UBAC2, SLC6A19, NEXMIF, TUBB2B, NDUFS7, KIF7, AGRN, NHLRC1, FEZF1, CHCHD10, ALG11,
CISD2, SDHAF1, SNORD118, PET100, KLLN, IL12A-AS1

Score below 0.1, mostly text-mined (237):
ATXN7, AFP, ZFYVE9, AFG3L2, SAR1A, GRM1, TPO, STUB1, CAPN1, PDYN, PPP2R2B, CASP3, EIF2B1, MRE11, TGM6, FGF14, GRID2, HSD17B4, IREB2, KCNC1, PRKN, PRKCG, SLC9A1, EIF2B4, EIF2B2,
EIF2S2, SLC9A6, PRND, MSTO1, MUL1, ATCAY, CBLL2, ACHE, AR, CTBP1, DOCK3, HTT, IGFALS, KCNC3, PCYT1A, PDHA1, MAPK1, RELN, RFC1, SOD1, TP53, XRCC1, SQSTM1, USP14, NUP93,
TSHZ1, CAMTA1, ATXN10, SAMD9, ANO10, GBA2, PRICKLE1, CERNA3, ABCA2, ACR, ACTB, PARP1, ALAS2, ABCD1, ALK, ADGRB3, CCND1, BCL6, BDNF, BRCA1, CALM1, CALM2, CALM3, CBLN1, KRIT1,
CDK1, CDC25C, CDKN1A, CHRNA4, CRH, CRK, CRMP1, MAPK14, DAP, TIMM8A, ENO2, ERBB2, FGF9, FOXO3, FMR1, FUS, GAA, GH1, GLUD2, GNAL, GOLGA2, GRB2, GRIN2A, GRM5, CXCL2,
HMBS, HSPA4, HSPB1, HSPB2, HSPD1, IFNG, IFRD1, IL9, KCNA5, KCNA6, KCNC2, KCNMA1, KCNN3, KIF5B, RPSA, LIG3, SMAD2, MID1, NBN, NPY, NTRK1, OGG1, OPHN1, PAH, PIK3CB,
PIK3CD, PIK3CG, PLS3, POLD1, PKN1, PSMD7, RFX3, RNASE2, RPS4X, S100B, SEL1L, SGCG, SLC6A3, SOX4, SPTBN1, ELOVL4, SYP, TGM2, TOP1, TOP2A, TPM3, TRH, TRIO, TRPC1, TUBB2A,
UCHL1, UCN, UTRN, ZIC1, ZIC2, AIMP2, CCDC6, CUL4B, DENR, TP63, CACNA1G, HSPB3, TRPA1, ARHGEF2, PPT2, GRAP2, ATG5, KIF20B, RGS6, MTSS1, RABEPK, LANCL1, WARS2, NOP56, AHSA1,
KHDRBS1, CPLX1, UTS2, EBNA1BP2, SLC7A9, CHEK2, MGLL, CILK1, FAN1, NFASC, NCDN, MTCL1, BRD4, DAPK2, SUN2, GCA, MTO1, RNF19A, POLDIP2, FGF21, SEZ6L2, ANKRD1, RNF138, MAP3K20, PANK1,
CWF19L1, UEVLD, NLRP2, SLC12A9, TBC1D24, NUFIP2, KLHL1, TP53INP2, ANO3, PINK1, CAMKMT, MINDY3, CHD6, LMNB2, SLC25A46, MARS2, SCA18, NLRP3, FBXO32, CBLN4, HT, TTBK2, PRUNE2, ZUP1, SLC9C2,
ARMH1, ARSH, COA6, EEF2, XRCC6P5, ATXN7L3B, C20orf181, MEF2B, MIR3191, DAB1, FMR1-IT1, H3P28
